microRNA set: RP11-589M4.1
Species: Homo sapiens
Database: miEAA, NPInter precursor

microRNAs (1):
hsa-mir-320a
